Organism: Homo sapiens
Source: Enrichr library COMPARTMENTS Curated 2025
Set type: proteins located in a subcellular compartment
Resource: https://compartments.jensenlab.org/Search

Genes (21):
GRK4 GUCA1C PDE6B OPN1SW GUCA1B SPTBN5 GUCY2F GNB1 OPN1LW PDE6G PDE6A GRK1 GUCY2D ABCA4 OPN1MW3 GUCA1ANB-GUCA1A OPN4 GNAT1 RHOD GRK7 GNGT1

Gene set: PHOTORECEPTOR DISC MEMBRANE
